# Polyuria

Organism: Homo sapiens
Source: Comparative Toxicogenomics Database

Therapeutic target genes (1):
- AVP (arginine vasopressin): PMID 11012637

Marker or mechanism genes (5):
- LEP (leptin): PMID 25086370
- LEPR (leptin receptor): PMID 30689163
- OXT (oxytocin/neurophysin I prepropeptide): PMID 20649851
- PRKCA (protein kinase C alpha): PMID 25006961
- PTGES (prostaglandin E synthase): PMID 19692487

Identifier: MESH:D011141
